Structure: auditory sensory neuron
Species: Drosophila melanogaster
Database: Alliance of Genome Resources curated wild-type expression
Description: Any neuron that is capable of some detection of mechanical stimulus that is part of sensory perception of sound.
Identifier: FBbt:00007684
Parent terms: is a mechanosensory neuron; is a auditory system neuron
Child terms with annotated genes: sound activated Johnston organ neuron (2); zone A Johnston organ neuron (2); zone B Johnston organ neuron (3)

Genes expressed here (1):
- Root (Rootletin): (embryonic stage 12, RNA in situ) PMID:26140210

Further genes annotated to more specific terms (3):
- nan (nanchung)
- nompC (no mechanoreceptor potential C)
- ph-p (polyhomeotic proximal)
